Gene set: has2
Organism: Homo sapiens
Source: Harmonizome dataset GeneRIF Biological Term Annotations
Set type: biological term
Association: gene-biological term associations from literature-supported statements describing functions of genes
Measurement: association by literature curation
hyaluronan synthase 2. Hyaluronan or hyaluronic acid (HA) is a high molecular weight unbranched polysaccharide synthesized by a wide variety of organisms from bacteria to mammals, and is a constituent of the extracellular matrix. It consists of alternating glucuronic acid and N-acetylglucosamine residues that are linked by beta-1-3 and beta-1-4 glycosidic bonds. HA is synthesized by membrane-bound synthase at the inner surface of the plasma membrane, and the chains are extruded through pore-like structures into the extracellular space. It serves a variety of functions, including space filling, lubrication of joints, and provision of a matrix through which cells can migrate. HA is actively produced during wound healing and tissue repair to provide a framework for ingrowth of blood vessels and fibroblasts. Changes in the serum concentration of HA are associated with inflammatory and degenerative arthropathies such as rheumatoid arthritis. In addition, the interaction of HA with the leukocyte receptor CD44 is important in tissue-specific homing by leukocytes, and overexpression of HA receptors has been correlated with tumor metastasis. HAS2 is a member of the newly identified vertebrate gene family encoding putative hyaluronan synthases, and its amino acid sequence shows significant homology to glycosaminoglycan synthetase (DG42) from Xenopus laevis, and human and murine hyaluronan synthase 1. [provided by RefSeq, Jul 2008] (NCBI Entrez Gene Database, 3037)

Genes (17):
STAT3, CTNNB1, TIMP1, YY1, HAS1, RARG, HAS2-AS1, TGFB1, SP1, CREB1, MMP7, HAS2, HAS3, IL1B, P2RY14, PLAG1, OLR1
